# GW440138A

Organism: Homo sapiens
Source: Probes & Drugs

Targets (21):
- MAPK14 (mitogen-activated protein kinase 14): inhibitor; biochemical pActivity 5.86
- MAPKAPK2 (MAPK activated protein kinase 2): inhibitor; biochemical pActivity 5.95
- RET (ret proto-oncogene): inhibitor; biochemical pActivity 7.23
- PIM2 (Pim-2 proto-oncogene, serine/threonine kinase): inhibitor; biochemical pActivity 5.76
- ACVR1B (activin A receptor type 1B): inhibitor; biochemical pActivity 6.32
- PDGFRB (platelet derived growth factor receptor beta): inhibitor; biochemical pActivity 5.76
- PIK3CD (phosphatidylinositol-4,5-bisphosphate 3-kinase catalytic subunit delta): inhibitor; biochemical pActivity 6.88
- GAK (cyclin G associated kinase): inhibitor; biochemical pActivity 7.3
- DCTPP1 (dCTP pyrophosphatase 1): inhibitor; biochemical pActivity 5.82
- SLK (STE20 like kinase): inhibitor; biochemical pActivity 5.82
- PRKAG1 (protein kinase AMP-activated non-catalytic subunit gamma 1): inhibitor; biochemical pActivity 7.21
- ACVR2B (activin A receptor type 2B): inhibitor; biochemical pActivity 6.93
- COQ8A (coenzyme Q8A): inhibitor; biochemical pActivity 6.34
- STK10 (serine/threonine kinase 10): inhibitor; biochemical pActivity 5.77
- FLT4 (fms related receptor tyrosine kinase 4): inhibitor; biochemical pActivity 7.21
- DDR1 (discoidin domain receptor tyrosine kinase 1): inhibitor; biochemical pActivity 6.25
- RIPK2 (receptor interacting serine/threonine kinase 2): inhibitor; biochemical pActivity 7.02
- TGFBR1 (transforming growth factor beta receptor 1): inhibitor; biochemical pActivity 5.79
- CSNK1G1 (casein kinase 1 gamma 1): inhibitor; biochemical pActivity 5.66
- RIPK3 (receptor interacting serine/threonine kinase 3): inhibitor; biochemical pActivity 5.91
- BCR (BCR activator of RhoGEF and GTPase): inhibitor; biochemical pActivity 7.03
